GO term: purine nucleoside triphosphate catabolic process
Species: Rattus norvegicus
Database: Gene Ontology annotations
Description: The chemical reactions and pathways resulting in the breakdown of purine nucleoside triphosphate, a compound consisting of a purine base linked to a ribose or deoxyribose sugar esterified with triphosphate on the sugar.
Identifier: GO:0009146
Synonyms: purine nucleoside triphosphate breakdown; purine nucleoside triphosphate catabolism; purine nucleoside triphosphate degradation
Parent terms: is a purine nucleoside triphosphate metabolic process; is a nucleoside phosphate catabolic process
Child terms with annotated genes: purine ribonucleoside triphosphate catabolic process (1); purine deoxyribonucleoside triphosphate catabolic process (4)
Aspect: biological process
Evidence codes: IBA biological aspect of ancestor

Genes annotated directly (1):
- Itpa (inosine triphosphatase): involved in, IBA

Further genes annotated to more specific terms (4):
- Ada (adenosine deaminase)
- Nudt15 (nudix hydrolase 15)
- Nudt16 (nudix hydrolase 16)
- Samhd1 (SAM and HD domain containing deoxynucleoside triphosphate triphosphohydrolase 1)
